Set: very long-chain fatty acid biosynthetic process (GO:0042761)
Species: Drosophila melanogaster
Database: FlyEnrichr library GO Biological Process GeneRIF Predicted zscore
Set type: genes predicted for the term from their co-expression with genes already linked to it

Genes (88):
ACC, Acer, Acsl, Adh, AkhR, Alas, Aldh, Amph, anchor, apolpp, Apoltp, betaTub97EF, bgm, CG6178, CLIP-190, cry, CrzR, D2hgdh, speck, daw, Desat1, Dif, DNaseII, dsb, eas,
Eno, fbl, Fmo-2, fon, foxo, Gba1b, Gk1, GNBP3, Gnmt, Gpdh1, Gpo1, HDAC6, Idgf2, Idgf4, Idh, if, Indy, Iris, Irk2, Lip4, Lpin, LpR1, LpR2, Lsd-1, ltl,
mAcon1, Marf, Men, Mfe2, Mhcl, mino, Mlp84B, modSP, mxt, nec, Nep4, Nha2, Oda, Pdh, PGRP-LC, Pink1, PKD, pug, pyd3, Rim2, sals, Sap-r, Sesn, SPE, Spn42Dd,
svp, t, Tg, Thor, tim, tn, Tps1, Treh, tsl, v, Wdr62, whd, Zasp66
